Cell type: Monocyte, Lung
Species: Mus musculus
Database: CellMarker 2.0
Cell Ontology: CL:0000576
Papers: Soluble PD-L1 improved direct ARDS by reducing monocyte-derived macrophages. JCI insight 2019 (PMID 31829999) | Single-cell transcriptomic analysis reveals the immune landscape of lung in steroid-resistant asthma exacerbation. Proceedings of the National Academy of Sciences of the United States of America 2021 (PMID 33397719) | Short-term exposure to intermittent hypoxia leads to changes in gene expression seen in chronic pulmonary disease. eLife 2021 (PMID 33599610) | Coal dust exposure triggers heterogeneity of transcriptional profiles in mouse pneumoconiosis and Vitamin D remedies. Particle and fibre toxicology 2022 (PMID 35057792) | Lysophosphatidic Acid Receptor 3 Suppress Neutrophil Extracellular Traps Production and Thrombosis During Sepsis. Frontiers in immunology 2022 (PMID 35464399)
Tissue: Lung
Condition: normal

Marker genes (8):
- Itgam (integrin alpha M): experiment (PMID 31829999)
- Ly6c1 (lymphocyte antigen 6 family member C1): experiment (PMID 33397719)
- Treml4 (triggering receptor expressed on myeloid cells-like 4): experiment (PMID 33599610)
- Nr4a1 (nuclear receptor subfamily 4, group A, member 1): experiment (PMID 33599610)
- Cd68 (CD68 antigen): experiment (PMID 33397719)
- Ccr2 (C-C motif chemokine receptor 2): experiment (PMID 31829999)
- Cd300e (CD300E molecule): experiment (PMID 35057792)
- Cd14 (CD14 antigen): experiment (PMID 31829999, 33397719, 35057792); review (PMID 35464399)
